# Premature Birth

Organism: Homo sapiens
Source: DisGeNET, all sources
Class: Pathologic Function

Score 0.3 or more (11):
- TNF (tumor necrosis factor)
- IL4 (interleukin 4)
- IL6 (interleukin 6)
- CAT (catalase)
- EDN1 (endothelin 1)
- LTF (lactotransferrin)
- MBL2 (mannose binding lectin 2)
- MMP9 (matrix metallopeptidase 9)
- OGG1 (8-oxoguanine DNA glycosylase)
- PTGS2 (prostaglandin-endoperoxide synthase 2)
- SOD2 (superoxide dismutase 2)

Score 0.1 to 0.3 (163):
ACTA1, ALB, ATP5F1D, BCR, BRAF, CAPN1, CLCN7, CLCNKA, CLCNKB, COL1A1, COL1A2, COL3A1, COL5A1, COL5A2, COL11A1, CRKL, CYP11A1, DHCR7, DYNC1H1, SLC26A3, DYRK1A, FBN1, FGF8, FGFR1, FLI1,
FLNB, MTOR, GAS1, GBA1, GLI2, GNAQ, GNAS, HOXD13, HRAS, IGHMBP2, RBPJ, ITGB4, KCNJ1, KRAS, LMNA, LRP5, MECP2, MIPEP, KMT2A, MT-ATP6, MUSK, MYH7, MYO5B, NBL1, NDP,
NEB, NDUFB3, NODAL, NOTCH1, NOTCH2, PEX1, PEX6, PEX10, PEX12, PEX13, PEX14, ATP8B1, ABCB4, PLEC, PMM2, MAPK1, MAP2K1, MAP2K2, PTCH1, PTH1R, PTPN11, PEX19, PEX2, PEX5, RAD21,
RIT1, RPL10, RPS19, SHH, SIX3, SLC12A1, CRIPTO, TGFB1, TGIF1, TPM3, TSHR, TUB, ZIC2, BSND, LZTR1, SMC1A, LAGE3, FZD4, PEX3, CNTNAP1, DNAH11, PEX11B, FOXH1, SMC3, AIMP1,
TRIP4, PEX16, ADAMTS2, KMT2B, TMEM94, FIG4, MED12, SF3B4, ZMPSTE24, KLHL41, WDR4, MAGED2, SLC27A4, NIPBL, COG4, ABCA12, SLC17A5, DLL1, CDON, TPRKB, ASCC1, WAC, SUFU, NDUFB11, MAGEL2,
DLL4, SARS2, TMEM70, BANP, PNPO, SETD5, ASXL2, CHD7, FLVCR2, OSGEP, PEX26, NUP133, HDAC8, LMOD3, NUP107, PRR12, ARID1B, ARHGAP31, DOCK6, NLRC4, EEFSEC, IFIH1, WDR73, DISP1, STRADA,
TBCK, TP53RK, NLRP3, KLHL40, ESCO2, ADCY4, HYLS1, COL24A1, EOGT, KIF7, RNU4ATAC, MICOS10-NBL1, SNHG22

Score below 0.1, mostly text-mined (18):
- LTA (lymphotoxin alpha)
- CFB (complement factor B)
- NR3C1 (nuclear receptor subfamily 3 group C member 1)
- IL1A (interleukin 1 alpha)
- IL1B (interleukin 1 beta)
- IL1RN (interleukin 1 receptor antagonist)
- IL6R (interleukin 6 receptor)
- IL13 (interleukin 13)
- MTHFR (methylenetetrahydrofolate reductase)
- PPARG (peroxisome proliferator activated receptor gamma)
- RLN1 (relaxin 1)
- CXCL5 (C-X-C motif chemokine ligand 5)
- TLR2 (toll like receptor 2)
- TLR4 (toll like receptor 4)
- VEGFA (vascular endothelial growth factor A)
- GDF15 (growth differentiation factor 15)
- SLC23A2 (solute carrier family 23 member 2)
- SLC23A1 (solute carrier family 23 member 1)

UMLS: C0151526
